Disease: hyperinsulinemic hypoglycemia
Species: Caenorhabditis elegans
Database: Alliance of Genome Resources disease annotations
Description: A carbohydrate metabolic disorder that involves low blood glucose resulting from an excess of insulin.
Identifier: DOID:13317
Synonyms: autosomal recessive hyperinsulinism; familial hyperinsulinism with pancreatic nesidioblastosis; hyperinsulinemia hypoglycemia of infancy; hyperinsulinemic hypoglycemia of infancy; infancy hyperinsulinemia hypoglycemia; islet cell hyperplasia
Parent terms: is a hypoglycemia
Child terms with annotated genes: familial hyperinsulinemic hypoglycemia 7 (4); familial hyperinsulinemic hypoglycemia 4 (2); familial hyperinsulinemic hypoglycemia 3 (2); familial hyperinsulinemic hypoglycemia 6 (1); familial hyperinsulinemic hypoglycemia 2 (2); familial hyperinsulinemic hypoglycemia 5 (1); familial hyperinsulinemic hypoglycemia 8 (1)
Evidence codes: IEA electronic annotation

Associated genes (1):
- hxk-1 (Phosphotransferase): implicated via orthology, IEA based on GLK1 (Sce)

Further genes annotated to more specific terms (12):
mct-6, T09F3.2, irk-3, hxk-3, gdh-1, irk-2, mct-5, ctns-1, B0272.3, F54C8.1, mct-4, daf-2
